Organism: Drosophila melanogaster
Source: Alliance of Genome Resources disease annotations
Evidence codes: IEA electronic annotation

Associated genes (1):
- Setx (Senataxin): implicated via orthology, IEA based on SETX (Hsa), Setx (Mmu)

Disease: amyotrophic lateral sclerosis type 4
An amyotrophic lateral sclerosis with juvenile onset that has material basis in mutation in the SETX gene on chromosome 9.
Identifier: DOID:0060196
Synonyms: ALS 4; ALS4; amyotrophic lateral sclerosis 4; dHMN with upper motor neuron signs; distal hereditary motor neuronopathy with pyramidal features; distal hereditary motor neuropathy with pyramidal features
Parent terms: is a Juvenile Amyotrophic Lateral Sclerosis
